# MP_HIPPOCAMPUS_ATROPHY

Organism: Mus musculus
Source: MSigDB 2026.2.Mm, Mammalian Phenotype Ontology

acquired diminution of the size of the hippocampus associated with wasting as from death and reabsorption of cells, diminished cellular proliferation, decreased cellular volume, pressure, ischemia, malnutrition, reduced function or malfunction, or hormonal change

Members (5):
Bicd2, Clcn3, Eef1d, Gmnc, Trappc9

Exact source: MP:0030003
